# GOBP_NEGATIVE_REGULATION_OF_SYNAPTIC_VESICLE_EXOCYTOSIS

Organism: Homo sapiens
Source: MSigDB 2026.2.Hs, GO biological process

negative regulation of synaptic vesicle exocytosis

Members (6):
- CDK5 (cyclin dependent kinase 5)
- FMR1 (fragile X messenger ribonucleoprotein 1)
- RAP1A (RAP1A, member of RAS oncogene family)
- RAP1B (RAP1B, member of RAS oncogene family)
- RAP1BL (RAP1B like (pseudogene))
- SYT4 (synaptotagmin 4)

Exact source: GO:2000301
